RBAK (RB associated KRAB zinc finger)
Homo sapiens, ChEA3 tissue library, urinary

Content: genes co-expressed with the factor in samples of this tissue

Co-expressed genes (300):
ZNF507, DCP2, QSER1, SMAD5, FEM1B, CCNT1, ZNF138, ERI2, ZNF107, RBM12B, SOCS4, RLIM, PANK3, ZBTB33, LATS1, ALG10B, CHML, RBM12, GXYLT1, CCP110, DICER1, ZNF678, ZNF614, NSD1, KRR1,
MRPS30, TASOR2, NUP50, ZNF260, ZFP62, ZZZ3, ZC3H11A, FBXO28, CNOT6, THAP12, CCSAP, NUFIP2, ZSCAN29, ARL5B, RNF169, SCAF8, MTX3, PURB, ZNF510, ZNF12, AQR, AKAP11, PDZD8, ZMYM1, NHLRC2,
SMIM13, KLHL11, MED23, ZBTB34, GTF3C4, PHF3, ATF7IP, BCLAF1, TRMT5, PLEKHA8, ZNF770, SELENOI, SP1, ZNF45, TMED8, JADE3, NUP58, LPGAT1, SUV39H2, ZBTB26, GPR180, ZFP30, ZNF644, ZBTB10, FIGNL1,
VIRMA, ALMS1, ZNF594, MGA, ZNF749, FKTN, CTB-78O21.1, PRDX3P1, USP37, DCAF13P3, SLF2, RC3H2, RBM41, STAG2, ZFX, ZNF721, EXOC8, ZNF680, IREB2, CNOT1, FANCM, SPEN, ZNF254, ZNF92, RABEP1,
ZNF318, RLF, TMEM170B, ZNF146, PRR14L, TRRAP, WDR36, RBM26, ZNF776, BRWD3, XPO4, SYNCRIP, RIF1, ZNF235, UTP20, ICE1, CILK1, NFYA, ZKSCAN8, YOD1, CAND1, ZNF317, TASOR, MIS18BP1, HEATR6,
NOP56, CTDSPL2, ZNF551, FAM20B, UBE4A, PCNX1, ZNF845, BRCA2, ZBED4, CDK12, TNKS, ATR, BPTF, GTF3C3, RBM27, APC, PTPN11, RMND5A, DIS3, SIKE1, ASB7, PRP4K, LCOR, LSM11, BMI1,
PRKD3, HELZ, SCAF11, JMY, EDRF1, CHD8, MIER3, PTAR1, ZNF81, CENPF, DNM1L, PABIR2, ZNF41, SCYL2, PHF6, KBTBD6, PAPOLA, ZNF607, ZNF197, ZBTB24, TAF1D, ZNF33A, ZNF543, SENP1, POLR1B,
MFAP3, ZNF304, R3HCC1L, KNL1, ZNF398, CCDC117, HAUS6, DIDO1, LARP4, ZFYVE16, TAF2, PPP4R3A, ABHD13, USPL1, MCM9, U2SURP, G3BP1, NOL8, GNA13, MARCHF7, ZNF207, EXOC5, RPL5P9, SKIC3, PGGT1B,
BBS10, PALB2, TPR, UBN2, CCDC15, ZNF616, TCERG1, CUL4B, FAR1, CEP295, HEATR1, SMARCAD1, C18orf54, CEP290, ZNF451, ZMYM2, TMPO, ZNF708, NAA25, ZNF449, MSH6, ACVR2B, CRKL, FAM199X, DOP1A,
ZNF724, ARID2, LEMD3, ANAPC1, NOC3L, PIBF1, SF3B1, ZNF805, SMCHD1, TARBP1, NEDD1, ZNF181, POU2F1, ZNF484, ZNF180, ADNP2, KCTD20, ZNF518B, RPL7P21, KLHDC10, SMC5, ZNF473, SESN3, ICE2, SPAST,
ZNF280C, DCTN4, XPO1, PDS5A, G2E3, MON2, DCLRE1A, INTS8, DDI2, IBTK, PIKFYVE, ANGEL2, RB1CC1, PRPF40A, CTC-455F18.3, CTC-303L1.1, RP11-332G1.1, N4BP2, NF1, BCOR, KLHL28, GEN1, UBXN2B, LIG3, IDE,
USP1, PRKDC, YTHDC2, MKI67P1, ZNF292, DHX8, FLVCR1, GOPC, DMTF1, ZBTB39, GPR63, SLC35B4, ZNF726, RP11-598P20.3, ZNF417, EML4, KCTD9P1, APAF1, GRPEL2, RP6-24A23.6, NPAT, CHD1, KIAA1586, CTC-463N11.1, WDR33
